Set: Apoptosis
Species: Homo sapiens
Database: Enrichr library BioPlanet 2019
Set type: genes taking part in a curated pathway
Resource: https://tripod.nih.gov/bioplanet/

Genes (242):
BAK1, ACIN1, IRAK3, CASP8, CLSPN, PIK3CG, UNC5B, BAD, PKP1, MYD88, PRKACG, TP63, PSMA6, STK26, PSMF1, IGF2, PSMC6, MAP3K14, IRF4, AKT3, IRAK1, RELA, CRADD, PRKAR1B, PSMD4,
IKBKB, EXOG, PSMD1, PIK3R1, LTA, TNFRSF25, CAPN1, PSMA1, PSMA2, PSMB10, DSP, BMX, PIK3CB, HELLS, KPNA1, DNM1L, PSME3, PSMB3, BIRC2, BCL2L11, LMNB1, DAPK1, TRADD, PSME1, BIRC3,
PSMB5, DBNL, LMNA, APAF1, SATB1, PRKAR2B, ENDOG, BMF, GSN, PSMD3, PSMC1, MAGED1, PSMA7, PPP3R2, TJP1, PRKAR2A, UBB, IRF7, DSG3, DSG1, TNFRSF10C, PSMB2, CYCS, PSMB7, PSMC5,
PRKACA, HMGB2, TNFSF10, IRF3, ENDOD1, BCAP31, TP73, AIFM1, IGF1, PRKX, BIRC5, BCL2L2, BNIP3L, PPP3CA, H1-1, DAPK2, IRF1, FAS, CAPN2, PSMD10, CFLAR, PSMC3, H1-2, MAP2K4, NGF,
NFKBIA, CHP2, ROCK1, PSMB8, IGF1R, TRAF3, XIAP, PSMB11, PSMA5, PSME2, PRF1, CHP1, PSMD8, H1-3, PSMB1, IL3RA, IRAK2, YWHAB, PIK3R2, ARHGAP10, BID, APPL1, IL1B, IRF6, GAS2,
PRKCD, TRAF2, PLEC, PSMD7, PSMB9, PSMA3, CHUK, BCL2, UBC, TJP2, CASP4, PTK2, UNC5A, HRK, PRKCQ, PSMD13, BBC3, CDH1, ATM, PSMB6, TNFRSF21, AKT1, CSF2RB, SPTAN1, PSMD5,
TP53, MAP3K1, STK24, MAPK8, BAX, CASP7, DFFA, MCL1, PSMB4, TNFRSF10A, TNF, MAPT, TNFRSF10D, IL3, IKBKG, PIK3CD, PSMD9, MAPK10, PPP3CC, DSG2, IRAK4, APC, H1-0, PPP3R1, UBA52,
FASLG, FADD, PSMD11, CASP6, NTRK1, DYNLL2, PMAIP1, VIM, MDM2, TRAF1, IRF5, CDKN2A, TNFRSF1B, H1-5, CASP1, PSMA8, PSMD2, JUN, PIK3R5, TNFRSF1A, PSMD6, FNTA, NFKBIB, CASP10, IL1RAP,
IL1A, OCLN, MYC, PSME4, NFKBIE, PSMD12, HMGB1, BCL2L1, PSMC2, PRKAR1A, E2F1, CTNNB1, PPP3CB, PAK2, IRF2, PIK3R3, PIK3CA, TFDP1, GZMB, PSMA4, PRKACB, CASP2, TNFRSF10B, DIABLO, KPNB1,
H1-4, NMT1, IL1R1, DFFB, BOK, PSMD14, PSMC4, CASP3, ADD1, RIPK1, DYNLL1, AKT2, CASP9, RPS27A, DAPK3, DCC, NFKB1
